# HCC78

Organism: Homo sapiens
Source: Enrichr library DepMap WG CRISPR Screens Sanger CellLines 2019
Set type: genes whose CRISPR knockout reduces the fitness of a cancer cell line
Resource: https://depmap.org/

Genes (209):
LCE3D ETFRF1 MT1B SUZ12 CFLAR MYBL2 ATL2 ANLN TRAIP SMS ZNF765 RGPD1 SIGLEC11 TACC3 SINHCAF SKA3 ABHD17A MT1A MRGPRX3 RPL26L1 KCNJ9 CUL4A EIF4H PRAMEF11 IFNA21
MYH9 NDE1 NAMPT KIDINS220 TRIM37 KRT81 ARHGAP11A TMEM201 EAPP MST1 ELF3 WBP1 CFL1 XPR1 FAM25A RSPH10B2 ERVV-1 ATP5F1B DPY19L4 VCX2 PFAS FNTB METAP2 LIMS4 CHKA
IFNA1 ATF4 DNM1L NDUFS5 NDC1 ZNF285 ANGPTL5 ACTR1A LLPH NSMCE4A RGPD2 KRTAP19-7 HNRNPA1 PHF10 MICOS10 TSACC AIFM1 VPS4B CCDC144A FCGR2B HUS1 KRTAP10-4 RCE1 SMURF2 GMNN
KLF3 NOTCH2NLA KRABD4 TYMS FTSJ3 BNIP3 MRGBP RFPL4A POLR1E NCF1 NMT1 RNF103-CHMP3 SLC7A5 CDC25B NKX2-1 TRA2B IFNL2 POTEG KLF5 IRF2BP2 ARHGAP11B STN1 ULBP2 IMPDH2 TRIM49
PPP1CA AP1S2 RIC1 SCGB1C1 TFDP1 BRI3 SRSF6 ARL4A CAD SART1 LOC729020 COQ4 CMC1 ATP5PB GTF2IRD2 ARF1 NELFA USP18 POT1 GABARAP TAF13 TUBB4B GEN1 PPP4R2 LCE5A
XCL1 WDR46 PA2G4 ZNF143 H3C15 E2F1 RAET1G SLC25A38 TRPM7 PAICS RTEL1 IL6ST EEF2KMT KRTAP9-6 VHL BRD2 PTMA GTF2H2 BRPF1 SLC34A2 GFPT1 PCM1 BCL2L12 SPMIP10 MCTS1
ZNF141 ADH5 CRIPTO CELSR2 MUC20 MAP1LC3B AMY1B CCNB1 OTUD5 ARHGEF35 GART ZNF705D TMEM50B SLC7A1 MT1F ARHGEF5 STRADB CHD8 RALBP1 CDK4 YWHAE PPP1R14B RHCE OGDH HSBP1
KRT86 RNF4 UBA6 AMD1 BAK1 PLCB3 VCF2 KIAA2013 CCNC ZNF320 ARHGEF7 H2AB1 NUP35 ARID4B BTBD7 SRF VCX ADAR HUWE1 CTPS1 GLMN TTC7A ACAD8 NXT1 GTF2IRD2B
PPAT ZNF468 CST4 NXF2 TMEM242 PFN1 AZI2 METTL15 PRAMEF7
